Gene list: T54-Hypothalamus Male 8W
Species: Rattus norvegicus
Database: Enrichr library MoTrPAC 2023
Set type: genes responding to endurance training in rat tissues
Resource: https://motrpac-data.org/

Up-regulated or higher (6):
Gns, Myh9, Rnf113a1, LOC100911224, Zswim8, Ifgga2l1

Down-regulated or lower (5):
- AC098563.1
- Ccdc110 (coiled-coil domain containing 110)
- Lao1 (L-amino acid oxidase 1)
- Pigg (phosphatidylinositol glycan anchor biosynthesis, class G)
- Zswim8 (zinc finger, SWIM-type containing 8)
